Organism: Mus musculus
Source: miEAA, miRTarBase mature

microRNAs (8):
- mmu-miR-466d-5p
- mmu-miR-466k
- mmu-miR-18a-5p
- mmu-miR-466l-5p
- mmu-miR-466i-5p
- mmu-let-7b-5p
- mmu-miR-653-5p
- mmu-miR-18b-5p

microRNA set: Kif1a
